neuromyelitis optica
Danio rerio, Alliance of Genome Resources disease annotations

A central nervous system disease characterized by inflammation of the optic nerve (optic neuritis) and inflammation of the spinal cord (myelitis).

Identifier: DOID:8869
Synonyms: Devic's disease; Devic's neuromyelitis optica; Devic's syndrome; Devic disease; Devic neuromyelitis optica; Devic neuromyelitis opticas
Parent terms: is a autoimmune disease of peripheral nervous system; is a transverse myelitis; is a optic neuritis
Evidence codes: IEA electronic annotation

Associated genes (21):
- ly97.3 (lymphocyte antigen 97, tandem duplicate 3): implicated via orthology, IEA based on Cd59b (Rno)
- ly97.2 (lymphocyte antigen 97, tandem duplicate 2): implicated via orthology, IEA based on Cd59b (Rno)
- mhc2dab (major histocompatibility complex class II DAB gene): implicated via orthology, IEA based on HLA-DQB1 (Hsa), HLA-DRB1 (Hsa); IEA based on HLA-DRB1 (Hsa)
- chia.5 (chitinase, acidic.5): marker via orthology, IEA based on CHIA (Hsa), CHIT1 (Hsa)
- mhc2dcb (major histocompatibility complex class II DCB gene): implicated via orthology, IEA based on HLA-DQB1 (Hsa), HLA-DRB1 (Hsa); IEA based on HLA-DRB1 (Hsa)
- mmp9 (matrix metallopeptidase 9): marker via orthology, IEA based on MMP9 (Hsa)
- cd59a (CD59 molecule (CD59 blood group) a): implicated via orthology, IEA based on Cd59b (Rno)
- si:ch211-226m16.2 (si:ch211-226m16.2): marker via orthology, IEA based on CHI3L1 (Hsa)
- mhc2dbb (major histocompatibility complex class II DBB gene): implicated via orthology, IEA based on HLA-DRB1 (Hsa); IEA based on HLA-DQB1 (Hsa), HLA-DRB1 (Hsa)
- chia.3 (chitinase, acidic.3): marker via orthology, IEA based on CHIA (Hsa), CHIT1 (Hsa)
- neflb (neurofilament light chain b): marker via orthology, IEA based on NEFL (Hsa)
- s100b (S100 calcium binding protein, beta (neural)): marker via orthology, IEA based on S100B (Hsa)
- chia.4 (chitinase, acidic.4): marker via orthology, IEA based on CHIA (Hsa), CHIT1 (Hsa)
- nefla (neurofilament light chain a): marker via orthology, IEA based on NEFL (Hsa)
- il6 (interleukin 6 (interferon, beta 2)): marker via orthology, IEA based on IL6 (Hsa)
- chia.1 (chitinase, acidic.1): marker via orthology, IEA based on CHIT1 (Hsa)
- il21 (interleukin 21): marker via orthology, IEA based on IL21 (Hsa)
- mhc2dgb (major histocompatibility complex class II DGB gene): implicated via orthology, IEA based on HLA-DQB1 (Hsa), HLA-DRB1 (Hsa); IEA based on HLA-DRB1 (Hsa)
- mhc2d8.45b1 (major histocompatibility complex class II d8.45b1): implicated via orthology, IEA based on HLA-DQB1 (Hsa), HLA-DRB1 (Hsa); IEA based on HLA-DRB1 (Hsa)
- chia.2 (chitinase, acidic.2): marker via orthology, IEA based on CHIA (Hsa), CHIT1 (Hsa)
- aqp4 (aquaporin 4): implicated via orthology, IEA based on AQP4 (Hsa)
